Organism: Homo sapiens
Source: Harmonizome dataset ChEA Transcription Factor Binding Site Profiles
Set type: transcription factor binding site profile
Association: gene-transcription factor binding site profile associations from low-throughput or high-throughput transcription factor functional studies
Measurement: association by data aggregation

Genes (1000):
AAGAB, AAMDC, ABHD14B, ABI1, ABRACL, ABTB3, ACBD5, ACER1, ACO2, ACOT12, ACOT2, ACOT7, ACP1, ACSS2, ACTL9, ACTR8, ACYP1, ADGRV1, ADISSP, ADO, ADRB3, AFM, AGFG2, AGO2, AGO3,
AGTPBP1, AGTRAP, AHDC1, AHNAK, AK1, AKT1S1, ALAS2, ALOXE3, ANAPC1, ANGEL1, ANGPTL7, ANKLE1, ANKRD54, ANXA4, AP1M2, AP3B2, AP3D1, APC2, APCDD1L, API5, APOA1, APOBEC3A, APOL4, AQP10, ARCN1,
ARF1, ARF4, ARHGAP26, ARHGAP27, ARHGEF15, ARHGEF18, ARL2, ARL2BP, ARL8A, ARMC10, ARRDC2, ASB17, ASGR1, ATAD2, ATL3, ATOX1, ATP13A1, ATP2A1, ATP5MF, ATP5MK, ATP6V0E1, ATRAID, ATXN2L, AURKAIP1, AZI2,
B3GNT3, B3GNT4, B4GALT2, BAG1, BBIP1, BCAR4, BCAS2, BCL2L2, BEAN1, BEST2, BIN3, BLOC1S1, BLOC1S2, BLOC1S5, BMP1, BMS1, BPIFB1, BRICD5, BTBD2, BTN3A1, C11orf16, C17orf107, C19orf47, C1QL4, C1QTNF2,
C1QTNF4, C20orf173, C2orf78, C5orf52, C5orf58, C9orf43, CA7, CACNB1, CAGE1, CALB1, CAP1, CAPS, CASC2, CATIP, CATSPERQ, CAVIN4, CBARP, CBR3, CBX2, CCDC117, CCDC121, CCDC154, CCDC170, CCDC40, CCDC61,
CCNDBP1, CCNG1, CCNL2, CCNQP1, CCR7, CCS, CCT6A2P, CD14, CD1C, CD276, CD2BP2, CD320, CD34, CD40, CD5, CD9, CDCA8, CDH5, CDK11B, CDK5R2, CEACAM16, CEACAM18, CEACAM19, CEACAM6, CEACAM8,
CECR7, CEP55, CES1, CFAP141, CFAP144, CFAP52, CFAP65, CFHR1, CHAF1A, CHEK2, CHERP, CHMP1B, CHP2, CHRNA4, CHRNB2, CHST3, CIB4, CIDEC, CIMAP1A, CIMAP1D, CIT, CLASRP, CLCF1, CLDN7, CLEC14A,
CLINT1, CLIP2, CNGB3, CNOT3, COL16A1, COL5A3, COL6A4P2, COL9A2, COMP, COPS3, COPS7A, COPZ1, COQ2, COQ8B, CPLANE2, CPSF1, CPXM1, CRACD, CRAT, CREM, CRMA, CROCC, CRTC1, CRYAA, CST7,
CSTB, CTBP1, CTIF, CTSB, CTSS, CUEDC2, CUL1, CUL7, CUX1, CYGB, CYTH2, D2HGDH, DAND5, DBNDD2, DBP, DCD, DCST1, DCTN1, DDX52, DEFB122, DEFB123, DESI1, DGLUCY, DIPK1A, DLG4,
DMAC1, DMAC2L, DMTN, DNAAF3, DNAJC8, DND1, DPEP2, DPF1, DPP9, DRC3, DUSP1, DYNC2I2, EAF2, ECHS1, ECT2L, EDRF1, EFCAB13, EFCAB8, EGLN2, EHD1, EIF2AK1, EIF3D, EIF3L, EIF4EBP3, ELL,
ELP6, EMC3, EML3, EPHX1, EPS15L1, ERCC1, ESPL1, ESPNL, ETFA, EXOSC1, EXOSC3, FADS3, FAM110C, FAM110D, FAM114A1, FAM120C, FAM171A2, FAM86C1P, FASTKD1, FBLN5, FBXL14, FBXO22-AS1, FBXO25, FBXO36, FCGR2C,
FCN3, FILIP1, FKBP5, FLCN, FLJ36000, FLRT1, FLYWCH1, FMN1, FOSB, FOXE1, FOXF1, FPR1, FRG2, GAPDH, GARIN1A, GAS2L1, GATA5, GATAD2A, GBA1, GBGT1, GDF15, GFM1, GFUS, GGA2, GHITM,
GIMAP1, GIMAP2, GLIPR2, GLYCAM1, GMNN, GNA15, GNB3, GNL3, GNPDA1, GNPTG, GOLGA6B, GPI, GPR108, GPR162, GPR55, GPSM1, GRIK5, GRPEL2, GSTO1, GTF3C1, GTPBP1, GTPBP2, GTPBP4, GUCA1A, H2BC17,
H2BC5, H2BC8, H2BW2, HABP4, HAPLN4, HARS1, HAUS3, HAUS7, HBA2, HCN2, HCRT, HDAC6, HDIP1, HES5, HES7, HMG20B, HMX2, HNF4A, HOMEZ, HORMAD2, HOXA13, HOXB13, HOXB8, HOXC9, HPD,
HPS1, HPS5, HPX, HRAS, HRH1, HRK, HRNR, HS3ST6, HSD17B14, HSD3B7, HSDL2, HSFX2, HSPB8, HTR3B, HYAL1, HYCC2, IAH1, IBA57, ICAM1, ID3, IDI1, IGFN1, IGLON5, IL31, IL32,
INO80, INTS1, INTS2, INTS4, IP6K2, IRGQ, ISG15, ISL2, ISYNA1, ITGA5, ITGAE, ITGAL, JMJD8, JPH2, JRK, JUNB, JUND, KATNA1, KBTBD2, KCNC4, KCND1, KCNH5, KCNJ13, KCNN1, KCNN3,
KCTD13, KCTD4, KCTD5, KDM2A, KHDRBS1, KIAA0753, KIF26B, KLRB1, KMT2A, KMT5C, KPNA7, KREMEN2, KRT17, KRT222, KRT26, KRT32, KRT33A, KRT35, KRT37, KRT6C, KRT73, KRTCAP3, LACC1, LAG3, LAIR1,
LAIR2, LAMC1, LCE1A, LCN10, LDAH, LENEP, LENG8, LILRA4, LILRB2, LILRB4, LILRB5, LILRP2, LIN28A, LIN9, LINC00174, LINC01554, LINC02716, LINC03042, LMNTD2, LMOD1, LNPEP, LOC100128542, LOC148413, LOC153684, LOC401052,
LOC442293, LOC493754, LOC645166, LORICRIN, LOXL2, LPCAT4, LRIF1, LRP3, LRRC37A, LRRC46, LRRC47, LRRC55, LRRC56, LRRC71, LRRC74A, LRRC8A, LRRC8B, LXN, LYL1, LYZL6, MAJIN, MAN2B1, MAP1S, MAP7D1, MAPK13,
MAPK8IP3, MATN4, MAVS, MBD3L2, MBD3L5, MBOAT7, MCM8, MDM4, MED1, MED20, MED24, MEPCE, METTL6, MEX3D, MGAT1, MICOS13, MIEF2, MIR1225, MIR124-3, MIR147A, MIR192, MIR202, MIR210, MIR320B2, MIR379,
MIR512-2, MIR515-2, MIR7-3HG, MIR761, MIR937, MIRLET7G, MISP, MLXIP, MMP28, MNDA, MNX1, MOB1B, MPG, MRNIP, MROH1, MS4A15, MSS51, MT1X, MTA2, MTARC1, MTMR4, MTSS2, MUC20, MUSK, MX1,
MXI1, MYBPHL, MYD88, MYH3, MYH7B, MYH9, MYL12A, MYL2, MYLK2, MYO15A, MYO19, MYO1C, MYO9B, NAA15, NAA40, NABP2, NACAD, NADK2, NAE1, NAGLU, NAPG, NDUFA2, NDUFA3, NDUFS7, NEFH,
NIBAN2, NIPAL2, NKIRAS1, NKX1-2, NLRP11, NMRK2, NOL6, NONO, NOP14-AS1, NOP2, NPPA, NRN1L, NRSN2, NSMAF, NTSR2, NUMBL, NUP210, ODAD1, ODAD3, ODF2, OR10A3, OR10J3, OR1I1, OR2V2, OR2Y1,
OR4Q3, OR5A2, ORAI3, OST4, OTUB1, P2RX6P, P2RX7, P4HTM, PACS1, PAK4, PANX1, PANX3, PAQR7, PARP6, PATE2, PCDH12, PCNX3, PDAP1, PDCD2L, PDCL2, PDE4A, PDPK1, PDXP, PEAK1, PEG10,
PELP1, PER1, PEX1, PFKM, PGD, PGLYRP4, PHKG1, PHLDB1, PHTF1, PHYHD1, PIDD1, PIGG, PIGM, PIGO, PIGQ, PIGU, PIP5KL1, PKN1, PKP1, PLCB2, PLCD1, PLEC, PLEKHJ1, PLPP6, PLPPR3,
PLSCR3, PLVAP, PM20D2, PMS2P1, PNPLA6, POLK, POLR1D, POP1, PPP1CB, PPP1R26, PPP1R3E, PPP1R7, PPP2CB, PPP2R1B, PPP2R5D, PPP4R3B, PPRC1, PRELP, PRKAR1B, PRMT2IP, PRMT7, PROC, PROCR, PRPF3, PRR14,
PRR7, PRRG2, PRSS16, PRSS33, PRX, PSD, PSG11, PSG3, PSMB3, PSMD13, PTTG3P, QARS, QPRT, R3HCC1L, RAB11FIP1, RAB1A, RAB23, RAB26, RAB33A, RAB40C, RAB5B, RAD9B, RANBP6, RASGRP1, RASSF1,
RBM14, RBM22, RBSN, RBX1, RCC1, RCSD1, RDM1, RERE, RGS10, RHBDD2, RHBG, RHOT1, RHOT2, RNASE11, RNASE9, RNASEH1, RNASEH2A, RNASEH2C, RNF114, RNF123, RNF17, RNF175, RNF182, RNF220, RNH1,
ROBO3, ROMO1, RPAIN, RPL11, RPL19P12, RPL23AP7, RPP25L, RPPH1, RPS15, RPS16, RPS19BP1, RPS6, RPS6KL1, RSF1, RTKN, RTL1, RUVBL2, S100A6, S100A7A, S100A7P3, S1PR5, SAFB, SART3, SASH3, SAT2,
SCAF1, SCARF1, SCFD1, SCN8A, SCP2, SCPEP1, SCRT1, SDAD1, SDC4, SDF4, SEC23B, SEH1L, SELENOT, SELP, SEMG2, SEPHS2, SERINC2, SERPINA3, SERTAD1, SETD7, SFXN3, SGO2, SGSM2, SH2B1, SHBG,
SHE, SIGLEC10, SIPA1, SIRPG, SIT1, SLC10A4, SLC11A1, SLC12A1, SLC12A4, SLC16A10, SLC16A14, SLC1A4, SLC22A17, SLC22A7, SLC25A17, SLC25A2, SLC25A38, SLC25A42, SLC25A45, SLC2A12, SLC30A2, SLC30A3, SLC35B4, SLC35G5, SLC38A3,
SLC38A5, SLC39A13, SLC43A3, SLC51B, SLC6A3, SLC71A1, SLC7A1, SLCO2B1, SLURP1, SNAPC4, SNAR-A6, SNAR-A8, SNORA55, SNORA64, SNORD60, SNPH, SNRPB, SNX4, SOAT1, SOCS1, SOD1, SON, SOWAHD, SPAG8, SPATA32,
SPDEF, SPEF1, SPEM2, SPEN, SPHAR, SPIB, SPMIP2, SPN, SPNS2, SPNS3, SPTA1, SPTY2D1, SRF, SRRM3, SSBP4, STAG3L1, STAMBP, STK10, STK11, STK32C, STOX2, STT3A, STUM, STX10, SUPV3L1,
SUV39H2, SYNGR3, SYNM, SYPL2, SYT12, SZT2, TAAR8, TAF12, TAF15, TAF1C, TAL1, TAOK2, TAOK3, TBC1D24, TBK1, TBX21, TCAP, TCTA, TCTN1, TDRD12, TEDC2, TERF2, TEX13B, TEX261, TFAP4,
TFRC, TGFB2, THAP3, THUMPD3, TIMM17B, TLCD3A, TLK2, TMBIM1, TMC7, TMC8, TMEM109, TMEM18, TMEM202, TMEM218, TMEM254, TMEM54, TMEM61, TMEM72, TMPRSS4, TMT1A, TNFRSF1A, TNK1, TNK2, TNRC6C, TOMM22,
TOMM5, TOPORS, TOR1B, TPX2, TRAF3, TRAIP, TREML2, TRIM16L, TRIM23, TRIM4, TRIM64B, TRIM65, TSEN34, TSG101, TSKS, TSPAN16, TSSK6, TST, TTC36, TTTY4, TTYH2, TUBGCP4, TUSC2, TYMS, TYMSOS,
TYROBP, UBE2H, UBE2Q1, UBFD1, UBOX5, UBR4, UHRF2, UMODL1-AS1, UQCC4, USHBP1, USO1, USP6, VAMP2, VASN, VCP, VDAC3, VPS18, VPS33B, VSTM2L, VSX2, VWCE, WBP2, WDR11, WDR4, WDR82,
WEE1, WFDC10B, WFIKKN1, WNT10A, WNT3, WRAP73, XKR3, XPC, XPO7, XTBD1, XXYLT1, YIPF5, YJEFN3, YPEL3, YWHAE, ZAN, ZBTB21, ZBTB25, ZBTB49, ZBTB7B, ZC3H12A, ZC3H7A, ZCCHC7, ZDHHC1, ZDHHC6,
ZFAND2B, ZFPM1, ZFTRAF1, ZMYND12, ZMYND15, ZNF114, ZNF12, ZNF135, ZNF17, ZNF174, ZNF200, ZNF22-AS1, ZNF224, ZNF225, ZNF250, ZNF251, ZNF284, ZNF34, ZNF347, ZNF415, ZNF428, ZNF432, ZNF442, ZNF518A, ZNF527,
ZNF534, ZNF550, ZNF555, ZNF564, ZNF57, ZNF575, ZNF578, ZNF582, ZNF595, ZNF609, ZNF654, ZNF689, ZNF699, ZNF7, ZNF708, ZNF717, ZNF764, ZNF768, ZNF781, ZNF787, ZNF800, ZNF845, ZNF875, ZNFX1, ZSCAN18

Gene list: ELF1-20517297-JURKAT-HUMAN
Study: PMID:20517297
